GO term: 1,3-beta-D-glucan synthase complex
Species: Arabidopsis thaliana
Database: Gene Ontology annotations
Description: A protein complex that catalyzes the transfer of a glucose group from UDP-glucose to a (1->3)-beta-D-glucan chain.
Identifier: GO:0000148
Synonyms: (1->3)-beta-glucan synthase complex; 1,3-beta-glucan synthase complex
Parent terms: is a transferase complex
Aspect: cellular component
Evidence codes: IEA electronic annotation

Genes annotated directly: part of, IEA (12):
CALS1, CALS5, CalS7, GSL03, GSL04, GSL05, GSL09, GSL1, GSL10, GSL11, GSL12, GSL8
